GO0031430 m band
Mus musculus, miEAA, miRWalk GO mature

microRNAs (10):
mmu-miR-149-5p, mmu-miR-15a-5p, mmu-miR-181a-5p, mmu-miR-223-3p, mmu-miR-26a-5p, mmu-miR-324-3p, mmu-miR-34b-5p, mmu-miR-425-5p, mmu-miR-541-5p, mmu-miR-9-5p
